Organism: Homo sapiens
Source: Enrichr library HuBMAP ASCTplusB augmented 2022
Set type: marker genes of a cell type
Resource: https://hubmapconsortium.github.io/ccf-asct-reporter/

Genes (102):
ADGRG5, BCL11B, BTN3A1, CCL5, CD160, CD2, CD247, CD3D, CD3E, CD3G, CD5, CD6, CD7, CD8A, CD8B, CD96, CST7, CTSW, DENND2D, DTHD1, DUSP2, EOMES, FASLG, FCMR, FCRL3,
FCRL6, FGFBP2, FLT3LG, GIMAP1, GIMAP5, GNLY, GRAP2, GZMA, GZMB, GZMH, GZMK, GZMM, IKZF3, IL18RAP, IL2RB, IL32, ITK, JAKMIP1, KLRB1, KLRD1, KLRF1, KLRG1, KLRK1, LBH, LCK,
LEF1, MAL, MYBL1, NCR3, NKG7, NLRC3, PCED1B, PDZD4, PLAAT4, PRF1, PRKCH, PRR5L, PTGDR, PTPRCAP, PVRIG, PYHIN1, RP11-1094M14.8, S1PR5, SAMD3, SBK1, SCML4, SEPTIN1, SH2D1A, SH2D2A, SIRPG,
SIT1, SKAP1, SLAMF6, SPOCK2, SPON2, STAT4, TBX21, TC2N, TCF7, THEMIS, TIGIT, TMEM204, TRAC, TRBC1, TRBC2, TRDC, TRGC1, TRGC2, TRGV10, TRGV9, TTC16, UBASH3A, XCL2, ZAP70, ZBP1,
ZNF683, ZNF831

Set: Mature CD8 T cell - Blood
